# CD141+CLEC9A+ Dendritic Cell Blood Human

Organism: Homo sapiens
Source: Enrichr library CellMarker 2024
Set type: marker genes of a cell type
Resource: http://bio-bigdata.hrbmu.edu.cn/CellMarker/

Genes (102):
ACTN1, ADAM28, ANPEP, APOL1, APOL2, ASAP1, ASB2, B3GNT7, BATF3, BCL6, BTLA, CADM1, CAMK2D, CCND1, CCSER1, CD38, CD40, CD59, CD93, CLEC9A, CLNK, CPNE3, CPVL, CSRP1, CTTNBP2NL,
CYB5R3, CYP2E1, DENND1B, DHRS3, DNASE1L3, DPP4, DSE, DST, DUSP10, DUSP2, EHD4, ELOVL5, ENPP1, FAM135A, FCRL6, FHIP1B, FLT3, FNBP1, FUCA1, GCSAM, GNAO1, GSTM4, GYPC, HAVCR2, HLA-DOB,
HLA-DPA1, ID2, IDO1, IDO2, INF2, KCNK6, KIF16B, LACC1, LGALS2, LIMA1, LMNA, LRRC18, MTERF2, NAV1, NCALD, NDRG2, OSBPL3, PAFAH1B3, PALM2AKAP2, PDE4DIP, PDLIM1, PDLIM7, PIK3CB, PLCD1, PPA1,
PPM1H, PPM1M, PRELID2, PTK2, RAB11FIP4, RGS10, SCARF1, SHTN1, SLAMF7, SLAMF8, SLC24A4, SLC66A1, SLC6A2, SLC9A9, SNX22, SNX3, STX3, TGM2, THBD, TLR10, TMEM14A, TRERF1, VAC14, VAV3, WDFY4,
XCR1, ZNF366
